Pathway: Diphenoxylate Action Pathway
Species: Homo sapiens
Database: SMPDB, Enrichment Map gene sets
Identifier: SMP0000675

Genes (30):
HTR1A, ATP1A4, OPRM1, ADRA1A, PCSK2, ATP1B1, ATP1B2, CHRNB2, KCNIP2, SCN10A, GRIN1, POMC, ATP1A3, ATP1B3, GRIN3A, SLC6A4, SLC6A2, CACNB1, SCN1B, ATP1A1, DRD1, ATP1A2, CACNA2D2, CHRNA4, FXYD2,
SLC6A3, KCND2, GRIN2A, CACNA1A, ATP1B4
